Organism: Danio rerio
Source: ZFIN single-gene phenotypes, by affected structure or process
Aspect: biological process

Genes whose perturbation gives this phenotype (3):
- ins (preproinsulin): (decreased occurrence) WT + MO2-ins ZDB-PUB-151216-14
- mnx1 (motor neuron and pancreas homeobox 1): (increased occurrence) os26Tg + MO2-mnx1 ZDB-PUB-111026-6; (increased occurrence) AB + MO2-mnx1 ZDB-PUB-111026-6; (increased occurrence) AB + MO1-mnx1 ZDB-PUB-111026-6
- myt1b (myelin transcription factor 1b): (process quality) myt1b<ulg029/ulg029> ZDB-PUB-170323-8

Phenotype: pancreatic A cell differentiation
The process in which relatively unspecialized cells acquire specialized structural and functional features of a pancreatic A cell. A pancreatic A cell is a cell in the pancreas that secretes glucagon.
Identifier: GO:0003310
Synonyms: pancreatic alpha cell differentiation
Parent terms: is a enteroendocrine cell differentiation; part of endocrine pancreas development
